Organism: Homo sapiens
Source: DisGeNET, all sources
Class: Disease or Syndrome

Score 0.1 to 0.3 (1):
MC1R

Score below 0.1, mostly text-mined (10):
CDKN2A, HCL2, RHCE, BRAF, CLN3, ELAVL2, EPHB2, NIPSNAP2, MAPK1, SLC45A2

Disease: SKIN/HAIR/EYE PIGMENTATION, VARIATION IN, 2 (disorder)
UMLS: C1849452
